Set: SC-12739 (CSNK2B)
Species: Homo sapiens
Database: Harmonizome dataset NURSA Protein Complexes
Set type: protein complex
Association: protein-protein complex associations by identification of protein in complex recovered using IP-MS
Measurement: protein complex by immuno-precipitation followed by mass spectrometry

Genes (67):
TFE3, GAPDH, IPO8, CSTA, EEF1A2, HSPA1L, MYL6, TUBB, CCT8, RAB33B, TUBA3E, TUBB6, HSPB1, GS85, RPLP2, C8orf82, EEF1A1, EEF1G, RAB11A, EEF1D, EIF2S3, PLAAT5, RARS1, ACTG2, TNN,
RPL7, ACTG1, SLC2A4RG, HSP90AB1, HSPA1B, TOP2A, ELFN1, DSG1, NUMA1, DCD, USF3, TUBB2A, NUCLEOLIN, HK1, PCMTD1, HR, TUBA1C, CLTC, NAT10, EEF1E1, CATSPERB, TBL3, EYS, VCP, RAB1A,
HSPA2, FHL3, YWHAE, TUBB4B, GPM6B, HSPA8, HSPA5, SYCP1, DARS1, MXRA7, DDB1, HNRNPU, VIM, HSP90AA1, HSPA6, EXO5, SPTAN1
